Organism: Mus musculus
Source: miEAA, miRBase Seed family mature

microRNAs (1):
- mmu-miR-3099-3p

microRNA set: AGGCUAG
